Curated Gene Ontology annotations of one organism
Evidence codes: EXP inferred from experiment

extracellular region (cellular component, GO:0005576)
- A0A0F6QDA5 (Delta-conotoxin-like ErVIA): located in, EXP PMID:25848010

Organism: Conus eburneus
